# Mctec, Thymus

Organism: Homo sapiens
Source: singleCellBase
Tissue: Thymus

Markers, PMID 32079746 (20):
- TAGLN (transgelin)
- P3H2 (prolyl 3-hydroxylase 2)
- CCN1 (cellular communication network factor 1)
- RBBP8 (RB binding protein 8, endonuclease)
- KRT5 (keratin 5)
- CCL25 (C-C motif chemokine ligand 25)
- GJB6 (gap junction protein beta 6)
- PDPN (podoplanin)
- TFPI2 (tissue factor pathway inhibitor 2)
- HSPB8 (heat shock protein family B (small) member 8)
- KRT19 (keratin 19)
- CTSV (cathepsin V)
- MDK (midkine)
- PMP22 (peripheral myelin protein 22)
- HCFC1R1 (host cell factor C1 regulator 1)
- S100A10 (S100 calcium binding protein A10)
- PLTP (phospholipid transfer protein)
- SPHK1 (sphingosine kinase 1)
- CCL2 (C-C motif chemokine ligand 2)
- CRIPTO (cripto, EGF-CFC family member)

Papers: A cell atlas of Human thymic development defines T cell repertoire formation
